microRNA set: regulation of cardiac muscle contraction by regulation of the release of sequestered calcium ion (GO:0010881)
Species: Mus musculus
Database: miEAA, GO Annotations indirect mature

microRNAs (68):
mmu-let-7b-5p mmu-miR-1192 mmu-miR-136-5p mmu-miR-149-5p mmu-miR-150-5p mmu-miR-15a-5p mmu-miR-17-5p mmu-miR-185-5p mmu-miR-188-5p mmu-miR-1942 mmu-miR-1943-5p mmu-miR-19b-3p mmu-miR-210-3p mmu-miR-2136 mmu-miR-218-5p mmu-miR-223-3p mmu-miR-24-3p mmu-miR-26a-5p mmu-miR-297b-3p mmu-miR-301b-3p mmu-miR-3065-5p mmu-miR-3071-5p mmu-miR-3074-2-3p mmu-miR-3090-3p mmu-miR-31-5p
mmu-miR-3102-3p mmu-miR-3105-3p mmu-miR-324-3p mmu-miR-335-3p mmu-miR-340-5p mmu-miR-344d-3p mmu-miR-344e-3p mmu-miR-3473a mmu-miR-34b-5p mmu-miR-362-5p mmu-miR-410-3p mmu-miR-425-5p mmu-miR-466a-3p mmu-miR-466d-3p mmu-miR-466d-5p mmu-miR-466e-3p mmu-miR-466f mmu-miR-466h-5p mmu-miR-466i-5p mmu-miR-466j mmu-miR-466k mmu-miR-466l-5p mmu-miR-466m-5p mmu-miR-466n-3p mmu-miR-466n-5p
mmu-miR-467g mmu-miR-495-3p mmu-miR-504-5p mmu-miR-5104 mmu-miR-5127 mmu-miR-532-3p mmu-miR-541-5p mmu-miR-669a-5p mmu-miR-669f-3p mmu-miR-669f-5p mmu-miR-669l-5p mmu-miR-669m-3p mmu-miR-669m-5p mmu-miR-669p-5p mmu-miR-764-5p mmu-miR-882 mmu-miR-883b-5p mmu-miR-9-5p
